abnormal barrel cortex morphology
Mus musculus, Mouse Genome Informatics, Mammalian Phenotype annotations of single-gene genotypes

any structural anomaly of the discrete functional units of the somatosensory cortex that processes tactile information derived from the vibrissae

Identifier: MP:0003989
Parent terms: is a abnormal primary somatosensory cortex morphology
Child terms with annotated genes: disorganized barrel cortex (7); absent barrels in primary somatosensory cortex (3)

Genes whose perturbation gives this phenotype (7):
- Aspm (abnormal spindle microtubule assembly): Aspm<tm1.2Kxi>/Aspm<tm1.2Kxi> PMID:24220505
- Bdnf (brain derived neurotrophic factor): Bdnf<tm1Par>/Bdnf<tm1Par> PMID:16009525
- Dlg3 (discs large MAGUK scaffold protein 3): Dlg3<tm1Grnt>/Y PMID:27466188
- Epha4 (Eph receptor A4): Epha4<tm1Byd>/Epha4<tm1Byd> PMID:17035292; Epha4<tm2Kln>/Epha4<tm2Kln> PMID:17035292; Epha4<tm5Kln>/Epha4<tm5Kln> PMID:17035292; 4 more
- Ntrk2 (neurotrophic tyrosine kinase, receptor, type 2): Ntrk2<tm1Bbd>/Ntrk2<tm1Bbd> PMID:16009525; Ntrk2<tm1Lfp>/Ntrk2<tm1Lfp> PMID:16009525
- Pantr2 (POU domain, class 3, transcription factor 3 adjacent noncoding transcript 2): Pantr2<tm1Vlcg>/Pantr2<tm1Vlcg> PMID:24381249
- Slc6a4 (solute carrier family 6 (neurotransmitter transporter, serotonin), member 4): Slc6a4<tm1Kpl>/Slc6a4<+> PMID:11517274

Further genes annotated to more specific terms (8):
- Nr2f1 (nuclear receptor subfamily 2, group F, member 1)
- Lef1 (lymphoid enhancer binding factor 1)
- Bhlhe22 (basic helix-loop-helix family, member e22)
- Rims1 (regulating synaptic membrane exocytosis 1)
- Plxna4 (plexin A4)
- Gap43 (growth associated protein 43)
- Grin2b (glutamate receptor, ionotropic, NMDA2B (epsilon 2))
- Adcy1 (adenylate cyclase 1)
